intellectual disability, autosomal dominant 15
Homo sapiens, GenCC gene-disease validity submissions

Identifier: MONDO:0013820

Genes (1):
- SMARCB1 (SWI/SNF related BAF chromatin remodeling complex subunit B1): moderate (autosomal dominant, Ambry Genetics); strong (autosomal dominant, Labcorp Genetics (formerly Invitae)) PMID:22426308 PMID:23906836; strong (autosomal dominant, PanelApp Australia) PMID:25168959 PMID:31530938; definitive (autosomal dominant, G2P) PMID:22426308 PMID:22726846
